Organism: Schizosaccharomyces pombe
Source: PomBase single-locus phenotype annotations

Genes whose perturbation gives this phenotype (103):
- adh1 (alcohol dehydrogenase Adh1): adh1delta (deletion, cell viability assay) PMID:34984977
- ank1 (ankyrin repeat-containing protein): ank1delta (deletion, cell viability assay) PMID:34984977
- any1 (arrestin-related substrate adaptor Any1): can1-1 (amino_acid_mutation, Not assayed or wild type, cell growth assay) PMID:35300005; can1-1 (amino_acid_mutation, Not assayed or wild type, cell growth assay) PMID:36626373; can1-1 (amino_acid_mutation, Not assayed or wild type, cell growth assay) PMID:18357653; 3 more
- apl1 (AP-2 adaptor complex subunit Apl1): apl1delta (deletion, cell growth assay) PMID:34984977
- bot1 (mitochondrial ribosomal protein subunit S45): bot1delta (deletion, cell viability assay) PMID:34984977
- cat1 (plasma membrane arginine/lysine amino acid transmembrane transporter Cat1): cat1delta (deletion, cell growth assay) PMID:23934889; cat1delta (deletion, cell growth assay) PMID:35639710
- cdb4 (peptidase family curved DNA-binding protein Cdb4): cdb4delta (deletion, cell growth assay) PMID:34984977
- cmr2 (AMP binding enzyme): cmr2delta (deletion, cell viability assay) PMID:34984977
- dbl2 (DNA recombination protein Dbl2): dbl2delta (deletion, cell viability assay) PMID:34984977
- drs1 (aspartate--tRNA (Asp) ligase Drs1): drs1-P308S (amino_acid_mutation, Not assayed or wild type, cell growth assay) PMID:38404922
- egd2 (nascent polypeptide-associated complex alpha subunit Egd2): egd2delta (deletion, cell growth assay) PMID:17211518
- elp1 (elongator subunit Iki3): elp1delta (deletion, cell viability assay) PMID:34984977
- elp3 (elongator complex histone acetyltransferase subunit Elp3): elp3delta (deletion, cell viability assay) PMID:34984977
- elp6 (elongator complex subunit Elp6): elp6delta (deletion, cell viability assay) PMID:34984977
- erm1 (metallopeptidase 1): erm1delta (deletion, cell growth assay) PMID:34984977; erm1delta (deletion, cell viability assay) PMID:34984977
- exg1 (cell wall glucan 1,6-beta-glucosidase Exg1): exg1delta (deletion, cell viability assay) PMID:34984977
- ftp105 (Ubp5 interacting protein Ftp10): hid1delta (deletion, cell growth assay) PMID:34984977; hid1delta (deletion, cell viability assay) PMID:34984977
- git3 (G-protein-coupled receptor Git3): git3delta (deletion, cell viability assay) PMID:34984977
- gpd2 (glycerol-3-phosphate dehydrogenase Gpd2): gpd2delta (deletion, cell viability assay) PMID:34984977
- gtr1 (Gtr1/RagA G protein Gtr1): gtr1delta (deletion, cell growth assay) PMID:26689777; gtr1delta (deletion, cell growth assay) PMID:29199950; gtr1delta (deletion, cell growth assay) PMID:27227887; 1 more
- gtr2 (RagC/D GTPase Gtr2): gtr2delta (deletion, cell growth assay) PMID:26689777; gtr2delta (deletion, cell growth assay) PMID:29199950; gtr2delta (deletion, cell growth assay) PMID:27227887
- iml1 (GATOR1-SEACIT GTPase activating complex subunit Iml1): iml1delta (deletion, cell growth assay) PMID:29199950
- int6 (translation initiation factor): int6delta (deletion, cell viability assay) PMID:34984977
- isp7 (2-oxoglutarate-Fe(2+) oxygenase superfamily protein): isp7delta (deletion, cell growth assay) PMID:24344203
- kgd1 (alpha-ketoglutarate dehydrogenase): kgd1delta (deletion, cell viability assay) PMID:34984977
- ksp1 (serine/threonine protein kinase Ksp1): ksp1delta (deletion, cell growth assay) PMID:34984977; ksp1delta (deletion, cell viability assay) PMID:34984977
- lam1 (Ragulator-Rag complex subunit Lam1): lam1delta (deletion, cell growth assay) PMID:29199950
- lam2 (guanyl-nucleotide exchange factor Lam2): lam2delta (deletion, cell growth assay) PMID:26689777; lam2delta (deletion, cell growth assay) PMID:29199950; lam2delta (deletion, cell growth assay) PMID:27227887
- lam3 (Ragulator complex subunit Lam3): lam3delta (deletion, cell growth assay) PMID:29199950
- lam4 (Ragulator-Rag complex subunit Lam4): lam4delta (deletion, cell growth assay) PMID:29199950
- lcf1 (long-chain-fatty-acid-CoA ligase Lcf1): lcf1delta (deletion, cell viability assay) PMID:34984977
- moe1 (translation initiation factor eIF3d): moe1delta (deletion, cell growth assay) PMID:34984977; moe1delta (deletion, cell viability assay) PMID:34984977
- mrc1 (claspin): mrc1delta (deletion, cell viability assay) PMID:34984977
- mrpl1 (mitochondrial 54S ribosomal protein uL1m): mrpl1delta (deletion, cell viability assay) PMID:34984977
- mrpl39 (mitochondrial ribosomal protein subunit bL33m): mrpl39delta (deletion, cell viability assay) PMID:34984977
- mtg1 (GTPase Mtg1): mtg1delta (deletion, cell viability assay) PMID:34984977
- mug161 (CwfJ family splicing factor mug161): mug161delta (deletion, cell viability assay) PMID:34984977
- ncRNA.1343 (ncRNA): ncRNA-1343delta (deletion, cell growth assay) PMID:34984977
- npr2 (Npr2/3 complex subunit Npr2): npr2delta (deletion, cell growth assay) PMID:29199950; npr2delta (deletion, cell growth assay) PMID:27227887; npr2delta (deletion, cell growth assay) PMID:23934889; 2 more
- npr3 (Npr2/3 complex subunit Npr3): npr3delta (deletion, cell growth assay) PMID:26689777; npr3delta (deletion, cell growth assay) PMID:29199950; npr3delta (deletion, cell growth assay) PMID:27227887
- oga1 (protein stm1): oga1delta (deletion, cell growth assay) PMID:23640107
- par1 (serine/threonine protein phosphatase PP2A regulatory subunit B-56 Par1): par1delta (deletion, cell viability assay) PMID:34984977
- pas1 (cyclin Pas1): pas1delta (deletion, cell growth assay) PMID:16115814
- pef1 (cyclin-dependent protein kinase Pho85/PhoA-like Pef1): pef1delta (deletion, cell viability assay) PMID:34984977
- pek1 (MAP kinase kinase Pek1): pek1delta (deletion, cell growth assay) PMID:34984977
- php2 (CCAAT-binding factor complex subunit Php2): php2delta (deletion, cell growth assay) PMID:34984977
- php3 (CCAAT-binding factor complex subunit Php3): php3delta (deletion, cell viability assay) PMID:34984977
- php5 (CCAAT-binding factor complex histone fold subunit Php5): php5delta (deletion, cell viability assay) PMID:34984977
- pht1 (histone H2A.Z-like protein Pht1): pht1delta (deletion, cell growth assay) PMID:34984977
- phx1 (DNA-binding transcription factor, stationary phase-specific Phx1): phx1delta (deletion, cell growth assay) PMID:34984977
- pib2 (zf-FYVE type zinc finger protein and glutamine sensor Pib2): pib2delta (deletion, cell growth assay) PMID:34984977
- pka1 (cAMP-dependent protein kinase catalytic subunit Pka1): pka1delta (deletion, cell viability assay) PMID:34984977
- prl59 (ncRNA): prl59+ (wild_type, Overexpression, cell growth assay) PMID:34984977
- pyp1 (protein tyrosine phosphatase Pyp1): pyp1delta (deletion, cell viability assay) PMID:34984977
- rdl2 (thiosulfate sulfurtransferase Rdl2): rdl2delta (deletion, cell viability assay) PMID:34984977
- reb1 (RNA polymerase I transcription termination factor/ RNA polymerase II transcription factor Reb1): reb1delta (deletion, cell viability assay) PMID:34984977
- rhb1 (Rheb GTPase Rhb1): rhb1-Q52R,I76F (amino_acid_mutation, Not assayed or wild type, cell growth assay) PMID:19620394; rhb1-6 (amino_acid_mutation, Not assayed or wild type, cell growth assay) PMID:16262791; rhb1-p9-1-1 (amino_acid_mutation, Not assayed or wild type, cell growth assay) PMID:16262791; 15 more
- rpc1 (DNA-directed RNA polymerase III complex large subunit Rpc1): rpc1-A535T (amino_acid_mutation, Not assayed or wild type, cell growth assay) PMID:38404922
- rrf1 (translation termination factor Rrf1): rrf1delta (deletion, cell viability assay) PMID:34984977
- sce3 (translation initiation factor): sce3delta (deletion, cell viability assay) PMID:34984977
- sdh2 (succinate dehydrogenase iron-sulfur subunit protein): sdh2delta (deletion, cell viability assay) PMID:34984977
- sme2 (ncRNA): sme2(9-528) (partial_nucleotide_deletion, Overexpression, cell growth assay) PMID:34984977
- SPOM_SPAC1705.02 (uncharacterized protein): SPAC1705.02delta (deletion, cell growth assay) PMID:34984977
- SPOM_SPAC227.17C (uncharacterized protein): rea1delta (deletion, cell viability assay) PMID:34984977
- SPOM_SPAC23C4.09C (chaperonin-containing T-complex associated protein): SPAC23C4.09cdelta (deletion, cell viability assay) PMID:34984977
- SPOM_SPAC27E2.03C (Obg-like ATPase): ola1delta (deletion, cell viability assay) PMID:34984977
- SPOM_SPAC3H1.08C (uncharacterized protein): SPAC3H1.08cdelta (deletion, cell viability assay) PMID:34984977
- SPOM_SPAC823.09C (threonine aspartase): SPAC823.09cdelta (deletion, cell viability assay) PMID:34984977
- SPOM_SPBC3B8.08 (uncharacterized protein): SPBC3B8.08delta (deletion, cell viability assay) PMID:34984977
- SPOM_SPCC126.12 (NGG1 interacting factor 3 family protein): SPCC126.12delta (deletion, cell viability assay) PMID:34984977
- SPOM_SPCC1494.08C (uncharacterized protein): SPCC1494.08cdelta (deletion, cell viability assay) PMID:34984977
- SPOM_SPCC320.03 (transcription factor): rgt1delta (deletion, cell growth assay) PMID:34984977
- SPOM_SPNCRNA.1064 (ncRNA): SPNCRNA.1064+ (wild_type, Overexpression, cell growth assay) PMID:34984977
- SPOM_SPNCRNA.1073 (ncRNA): SPNCRNA.1073+ (wild_type, Overexpression, cell growth assay) PMID:34984977
- SPOM_SPNCRNA.1097 (ncRNA): SPNCRNA.1097+ (wild_type, Overexpression, cell growth assay) PMID:34984977
- SPOM_SPNCRNA.1165 (ncRNA): SPNCRNA.1165+ (wild_type, Overexpression, cell growth assay) PMID:34984977
- SPOM_SPNCRNA.1255 (ncRNA): SPNCRNA.1255+ (wild_type, Overexpression, cell growth assay) PMID:34984977
- SPOM_SPNCRNA.1361 (ncRNA): SPNCRNA.1361+ (wild_type, Overexpression, cell growth assay) PMID:34984977
- SPOM_SPNCRNA.1415 (ncRNA): SPNCRNA.1415+ (wild_type, Overexpression, cell growth assay) PMID:34984977
- SPOM_SPNCRNA.1460 (ncRNA): SPNCRNA.1460+ (wild_type, Overexpression, cell growth assay) PMID:34984977
- SPOM_SPNCRNA.1642 (ncRNA): SPNCRNA.1642+ (wild_type, Overexpression, cell growth assay) PMID:34984977
- SPOM_SPNCRNA.284 (ncRNA): SPNCRNA.284+ (wild_type, Overexpression, cell growth assay) PMID:34984977
- SPOM_SPNCRNA.30 (ncRNA): SPNCRNA.30+ (wild_type, Overexpression, cell growth assay) PMID:34984977
- SPOM_SPNCRNA.382 (ncRNA): SPNCRNA.382+ (wild_type, Overexpression, cell growth assay) PMID:34984977
- SPOM_SPNCRNA.388 (ncRNA): SPNCRNA.388(75-1575) (partial_nucleotide_deletion, Overexpression, cell growth assay) PMID:34984977
- SPOM_SPNCRNA.738 (ncRNA): SPNCRNA.738+ (wild_type, Overexpression, cell growth assay) PMID:34984977
- SPOM_SPNCRNA.808 (ncRNA): SPNCRNA.808+ (wild_type, Overexpression, cell growth assay) PMID:34984977
- SPOM_SPNCRNA.941 (ncRNA): SPNCRNA.941(145-922) (partial_nucleotide_deletion, Overexpression, cell growth assay) PMID:34984977
- SPOM_SPNCRNA.942 (ncRNA): SPNCRNA.942+ (wild_type, Overexpression, cell growth assay) PMID:34984977
- SPOM_SPNCRNA.965 (ncRNA): SPNCRNA.965+ (wild_type, Overexpression, cell growth assay) PMID:34984977
- SPOM_SPNCRNA.974 (ncRNA): SPNCRNA.974+ (wild_type, Overexpression, cell growth assay) PMID:34984977
- SPOM_SPNCRNA.989 (ncRNA): SPNCRNA.989delta (deletion, cell growth assay) PMID:34984977
- tfs1 (transcription elongation factor Tfs1): tfs1delta (deletion, cell growth assay) PMID:34984977
- tif308 (translation initiation factor eIF3h (p40)): tif308delta (deletion, cell viability assay) PMID:34984977
- tif310 (translation initiation factor eIF3j (p35)): tif310delta (deletion, cell viability assay) PMID:34984977
- tor1 (TORC2 serine/threonine protein kinase Tor1): tor1delta (deletion, cell viability assay) PMID:34984977
- tor2 (TORC1 serine/threonine protein kinase Tor2): tor2-S1837E (amino_acid_mutation, Not assayed or wild type, cell growth assay) PMID:23934889; tor2-ts6 (amino_acid_mutation, Not assayed or wild type, cell growth assay) PMID:19620394; tor2+ (wild_type, Overexpression, cell growth assay) PMID:17179073; 1 more
- tps3 (alpha,alpha-trehalose-phosphate synthase): tps3delta (deletion, cell viability assay) PMID:34984977
- tsc1 (Rheb GAP, hamartin Tsc1): tsc1delta (deletion, cell growth assay) PMID:16115814; tsc1delta (deletion, cell growth assay) PMID:23813957; tsc1delta (deletion, cell growth assay) PMID:19620394; 2 more
- tsc2 (Rheb GAP, tuberin Tsc2): tsc2-N1191K (amino_acid_mutation, Not assayed or wild type, cell growth assay) PMID:14718525; tsc2delta (deletion, cell growth assay) PMID:16115814; tsc2delta (deletion, cell growth assay) PMID:24344203; 6 more
- tyw1 (wybutosine biosynthesis protein Tyw1): tyw1delta (deletion, cell growth assay) PMID:34984977
- wat1 (TOR complex subunit Wat1): wat1delta (deletion, cell growth assay) PMID:36481249; wat1-17 (amino_acid_mutation, Not assayed or wild type, cell growth assay) PMID:36481249
- wis1 (mitogen-activated protein kinase kinase Wis1): wis1delta (deletion, cell viability assay) PMID:34984977

Phenotype: resistance to canavanine
An increased chemical resistance phenotype observed in the vegetative growth phase of the life cycle in which cells grow in the presence of a higher concentration of canavanine than normal.
Identifier: FYPO:0001029
Synonyms: resistance to canavanine during vegetative growth; resistant to canavanine
Parent terms: is a increased resistance to chemical during vegetative growth
